Organism: Sus scrofa
Source: miEAA, GO Annotations indirect mature

microRNAs (1):
ssc-miR-130b-3p

microRNA set: positive regulation of protein secretion (GO:0050714)
